Organism: Caenorhabditis elegans
Source: Alliance of Genome Resources disease annotations
Evidence codes: IEA electronic annotation

Associated genes (8):
- ckb-1 (Choline kinase B1): implicated via orthology, IEA based on CHKB (Hsa)
- atx-3 (Ataxin-3 homolog): implicated via orthology, IEA based on ATXN3 (Hsa)
- ckb-2 (Choline kinase B2): implicated via orthology, IEA based on CHKB (Hsa)
- ckb-4 (Choline/ethanolamine kinase): implicated via orthology, IEA based on CHKB (Hsa)
- npr-14 (G-protein coupled receptors family 1 profile domain-containing protein): implicated via orthology, IEA based on Hcrtr2 (Mmu)
- cka-2 (Choline kinase A2): implicated via orthology, IEA based on CHKB (Hsa)
- cka-1 (Choline/ethanolamine kinase): implicated via orthology, IEA based on CHKB (Hsa)
- ckb-3 (Putative choline kinase B3): implicated via orthology, IEA based on CHKB (Hsa)

Disease: narcolepsy
A sleep disorder that involves an excessive urge to sleep at inappropriate times, such as while at work.
Identifier: DOID:8986
Synonyms: Gelineau's Syndrome; Gelineau's syndromes; Gelineau Syndrome; Narcoleptic Syndrome; Narcoleptic Syndromes; paroxysmal sleep
Parent terms: is a recurrent hypersomnia
